Organism: Caenorhabditis elegans
Source: Alliance of Genome Resources disease annotations
Evidence codes: IEA electronic annotation

Associated genes (1):
- prx-5 (TPR_REGION domain-containing protein): implicated via orthology, IEA based on PEX5 (Hsa)

Disease: rhizomelic chondrodysplasia punctata type 5
A rhizomelic chondrodysplasia punctata that has material basis in autosomal recessive inheritance of homozygous or compound heterozygous mutation in the PEX5 gene on chromosome 12p13.31.
Identifier: DOID:0110854
Synonyms: RCDP5
Parent terms: is a rhizomelic chondrodysplasia punctata
